# leukotriene B4 receptor activity

Organism: Mus musculus
Source: Gene Ontology annotations
Aspect: molecular function
Evidence codes: IBA biological aspect of ancestor; IDA direct assay; IEA electronic annotation

Combining with leukotriene B4, LTB4, to initiate a change in cell activity. Leukotriene B4 is also known as (6Z, 8E, 10E, 14Z)-(5S, 12R)-5,12-dihydroxyicosa-6,8,10,14-tetraen-1-oate.

Genes annotated directly (2):
- Ltb4r2 (leukotriene B4 receptor 2): enables, IDA PMID:15866883; IBA; IEA
- Ltb4r1 (leukotriene B4 receptor 1): enables, IDA PMID:15866883; IBA; IEA

Identifier: GO:0001632
Parent terms: is a leukotriene receptor activity
